Gene set: TG(18:1(9Z)/18:1(9Z)/18:3(6Z,9Z,12Z))[iso6]
Species: Homo sapiens
Database: Harmonizome dataset HMDB Metabolites of Enzymes
Link: http://www.hmdb.ca/metabolites/HMDB10459
Set type: metabolite
Association: protein-metabolite associations by manual literature curation
Measurement: association by literature curation

Genes (26):
PLIN4, MTTP, CES1, LIPF, P4HB, MOGAT2, PNLIPRP3, GPAT3, DGAT1, MOGAT3, LPL, MOGAT1, PNLIP, PNLIPRP2, DGAT2, MGLL, PNPLA2, PLB1, PNLIPRP1, CEL, LIPE, APOC2, PNPLA3, LIPC, LIPG,
PNPLA4
